Cell type: Lymphatic cell, Undefined
Species: Homo sapiens
Database: CellMarker 2.0
Papers: A cellular census of human lungs identifies novel cell states in health and in asthma. Nature medicine 2019 (PMID 31209336)
Tissue: Undefined
Condition: normal

Marker genes (2):
- CCL21 (C-C motif chemokine ligand 21): experiment (PMID 31209336)
- PECAM1 (platelet and endothelial cell adhesion molecule 1): experiment (PMID 31209336)
